# peri-centrosomal recycling endosome

Organism: Mus musculus
Source: Gene Ontology annotations
Aspect: cellular component
Evidence codes: IEA electronic annotation; ISO sequence orthology; ISS sequence or structural similarity

A recycling endosome that is organized around the microtubule organizing center, close to the nucleus. This is the main recycling endosome of most cells. It receives input from the Golgi as well as recycled molecules from early endosomes.

Genes annotated directly (1):
- Adamts9 (ADAM metallopeptidase with thrombospondin type 1 motif 9): located in, ISS; IEA; ISO

Identifier: GO:0098832
Parent terms: is a recycling endosome
